Set: morbidity
Species: Homo sapiens
Database: Harmonizome dataset GeneRIF Biological Term Annotations
Set type: biological term
Association: gene-biological term associations from literature-supported statements describing functions of genes
Measurement: association by literature curation

Genes (81):
MBL2, NPPB, TLR1, FMR1, HTR2C, S100A8, VEGFA, C3, CST3, FOXP3, CYP2D6, COMT, PROS1, VCAM1, THPO, IFNG, TLR4, WNK1, FGF21, TLR2, HBA1, CYP3A5, ACE, IL1B, HFE,
SOD2, GYPC, CXCL8, PON2, ATM, OPA1, SERPINE1, DKC1, GRM3, TARS1, PON1, LTA, MUC5AC, LGALS3, CRP, TGFB1, CCND1, IGF1, GSTM1, LCN2, PTH, ADIPOQ, ICAM1, TNF, HAVCR2,
S100A9, SQSTM1, IL10, C6, APOE, RBP4, GDF15, IL1RN, MSR1, ABCA3, JAK2, ADD1, NEDD4L, PPARG, IL1A, SLC4A1, IL18, IL6, CYP17A1, GSTT1, HTR2A, MIR122, CCR5, KCNMB1, TFF2,
POU4F3, CCN2, CYP2C19, DRD2, MPL, TNNI3
